Organism: Schizosaccharomyces pombe
Source: PomBase single-locus phenotype annotations

Genes whose perturbation gives this phenotype (1):
- bsu1 (vitatmin B6 import carrier Bsu1): bsu1delta (deletion, Substance quantification) PMID:15701794

Phenotype: decreased pyridoxine import
A cellular process phenotype observed in the vegetative growth phase of the life cycle in which the import of pyridoxine into the cell occurs to a lower extent than normal.
Identifier: FYPO:0003366
Synonyms: decreased pyridoxine import across plasma membrane; decreased pyridoxine import during vegetative growth; decreased pyridoxine import into cell; decreased pyridoxine uptake; reduced pyridoxine import
Parent terms: is a abnormal pyridoxine import
